B Cell Mediated Immunity (GO:0019724)
Homo sapiens, Enrichr library GO Biological Process 2026

Set type: genes annotated to a Gene Ontology biological process
Resource: http://www.geneontology.org/

Genes (23):
CARD9, IGLL5, CD27, IL2RG, IL9R, CD70, CD74, FCER1A, SLA2, CD19, IL2RB, HLA-G, IL21R, FCER1G, LOC102723407, IL21, FCRLB, TLR8, FCGR2B, MSH2, CSF2RB, LOC102724971, IGLL1
